Gene list: Hibernoma
Species: Homo sapiens
Database: Enrichr library DisGeNET
Set type: genes associated with a disease
Resource: https://www.disgenet.org

Genes (9):
- AIP (AHR interacting HSP90 co-chaperone)
- BAP1 (BRCA1 associated deubiquitinase 1)
- CD6 (CD6 molecule)
- CNGB1 (cyclic nucleotide gated channel subunit beta 1)
- LRRC32 (leucine rich repeat containing 32)
- MEN1 (menin 1)
- PPARA (peroxisome proliferator activated receptor alpha)
- PTEN (phosphatase and tensin homolog)
- UCP1 (uncoupling protein 1)
